# MP:0001246 mixed cellular infiltration to dermis

Organism: Mus musculus
Source: Enrichr library MGI Mammalian Phenotype 2017
Set type: genes associated with a phenotype

Genes (12):
Brd4 Cdsn Cst6 Ctse Dsg4 Hpgds Rag1 Relb Sharpin Uros Vdr Zap70
